Organism: Escherichia coli K-12
Source: Gene Ontology annotations
Aspect: molecular function
Evidence codes: IDA direct assay

Genes annotated directly (4):
- mqsR (mRNA interferase toxin MqsR): enables, IDA PMID:27858580
- yafQ (ribosome-dependent mRNA interferase toxin YafQ): enables, IDA PMID:26261214
- ybeY (endoribonuclease YbeY): enables, IDA PMID:23273979
- yoeB (ribosome-dependent mRNA interferase toxin YoeB): enables, IDA PMID:23945936

GO term: RNA endonuclease activity producing 3'-phosphomonoesters, hydrolytic mechanism
Catalysis of the hydrolysis of ester linkages within ribonucleic acids by creating internal breaks to yield 3'-phosphomonoesters.
Identifier: GO:0016892
Synonyms: endoribonuclease activity, producing 3'-phosphomonoesters; endoribonuclease activity, producing other than 5'-phosphomonoesters
Parent terms: is a RNA endonuclease activity; is a hydrolase activity, acting on ester bonds
